Organism: Gallus gallus
Source: Gene Ontology annotations
Aspect: biological process
Evidence codes: IEA electronic annotation

Genes annotated directly (2):
- MEF2C (myocyte enhancer factor 2C): involved in, IEA
- SORT1 (sortilin 1): involved in, IEA

Further genes annotated to more specific terms (24):
- ACTN1 (actinin, alpha 1)
- SIX5 (SIX homeobox 5)
- CD9 (CD9 molecule)
- NTN3 (netrin 1)
- MYORG (myogenesis regulating glycosidase)
- LMOD3 (leiomodin 3)
- IGF1 (insulin like growth factor 1)
- MYOD1
- SELENON (selenoprotein N)
- ADAMTS15 (ADAM metallopeptidase with thrombospondin type 1 motif, 15)
- KLHL40 (kelch like family member 40)
- DOCK2 (dedicator of cytokinesis 2)
- ITGB1 (integrin subunit beta 1)
- TMEM8C (transmembrane protein 8C)
- ADGRB3 (adhesion G protein-coupled receptor B3)
- MYORGL (myogenesis regulating glycosidase like)
- ACTA1 (actin alpha 1, skeletal muscle)
- ADAMTS5 (ADAM metallopeptidase with thrombospondin type 1 motif 5)
- TMEM182 (transmembrane protein 182)
- DOCK2B (dedicator of cytokinesis protein 2B)
- DOCK5 (dedicator of cytokinesis 5)
- CNTNAP1 (contactin associated protein 1)
- CD81 (CD81 molecule)
- AMBRA1 (autophagy and beclin 1 regulator 1)

GO term: myotube differentiation
The process in which a relatively unspecialized cell acquires specialized features of a myotube cell. Myotube differentiation starts with myoblast fusion and the appearance of specific cell markers (this is the cell development step). Then individual myotubes can fuse to form bigger myotubes and start to contract. Myotubes are multinucleated cells that are formed when proliferating myoblasts exit the cell cycle, differentiate and fuse.
Identifier: GO:0014902
Parent terms: is a striated muscle cell differentiation
Child terms with annotated genes: myoblast fusion (11); myotube cell development (12); myotube differentiation involved in skeletal muscle regeneration (3); skeletal muscle fiber differentiation (1)
